Organism: Drosophila melanogaster
Source: FlyBase gene groups

Members (4):
CG7536, CG2901, PXo, CG10481

Gene group: Slc53 family of phosphate carriers (SLC53)
Identifier: FBgg0001665
Parent terms: subgroup of Transmembrane carrier proteins (SLC)
